# regulation of defense response to virus (GO:0050688)

Organism: Homo sapiens
Source: miEAA, GO Annotations indirect mature

microRNAs (93):
hsa-let-7b-5p hsa-miR-1-3p hsa-miR-10a-3p hsa-miR-124-3p hsa-miR-1267 hsa-miR-129-5p hsa-miR-1305 hsa-miR-141-3p hsa-miR-1468-3p hsa-miR-19a-3p hsa-miR-19b-3p hsa-miR-26b-5p hsa-miR-30a-5p hsa-miR-30b-5p hsa-miR-30c-5p hsa-miR-30d-5p hsa-miR-30e-5p hsa-miR-3121-3p hsa-miR-3178 hsa-miR-3191-3p hsa-miR-32-5p hsa-miR-34a-5p hsa-miR-3529-3p hsa-miR-3529-5p hsa-miR-361-3p
hsa-miR-367-5p hsa-miR-3679-3p hsa-miR-3691-3p hsa-miR-379-5p hsa-miR-3973 hsa-miR-411-5p hsa-miR-4286 hsa-miR-4451 hsa-miR-4455 hsa-miR-4536-5p hsa-miR-4639-3p hsa-miR-4650-3p hsa-miR-4652-3p hsa-miR-4668-3p hsa-miR-4686 hsa-miR-4694-5p hsa-miR-4698 hsa-miR-4707-3p hsa-miR-4733-5p hsa-miR-4778-5p hsa-miR-520g-3p hsa-miR-520h hsa-miR-548a-5p hsa-miR-548ab hsa-miR-548ad-5p
hsa-miR-548ae-5p hsa-miR-548aj-5p hsa-miR-548ak hsa-miR-548am-5p hsa-miR-548ap-5p hsa-miR-548aq-5p hsa-miR-548ar-5p hsa-miR-548as-5p hsa-miR-548au-5p hsa-miR-548aw hsa-miR-548ay-5p hsa-miR-548b-5p hsa-miR-548bb-5p hsa-miR-548c-3p hsa-miR-548c-5p hsa-miR-548d-5p hsa-miR-548e-5p hsa-miR-548f-5p hsa-miR-548g-5p hsa-miR-548h-5p hsa-miR-548i hsa-miR-548j-5p hsa-miR-548o-5p hsa-miR-548w hsa-miR-548x-5p
hsa-miR-548y hsa-miR-559 hsa-miR-5680 hsa-miR-574-5p hsa-miR-595 hsa-miR-605-5p hsa-miR-607 hsa-miR-653-5p hsa-miR-662 hsa-miR-6731-5p hsa-miR-6746-5p hsa-miR-6777-3p hsa-miR-6805-5p hsa-miR-6846-5p hsa-miR-6848-5p hsa-miR-6867-5p hsa-miR-8085 hsa-miR-98-5p
